Sezary syndrome
Homo sapiens, miEAA, MNDR precursor

microRNAs (410):
hsa-let-7c, hsa-let-7d, hsa-let-7e, hsa-let-7g, hsa-let-7i, hsa-mir-100, hsa-mir-106a, hsa-mir-106b, hsa-mir-107, hsa-mir-10a, hsa-mir-10b, hsa-mir-1179, hsa-mir-1180, hsa-mir-1181, hsa-mir-1183, hsa-mir-1202, hsa-mir-1207, hsa-mir-122, hsa-mir-1224, hsa-mir-1227, hsa-mir-1228, hsa-mir-1229, hsa-mir-1231, hsa-mir-1234, hsa-mir-1236,
hsa-mir-1245a, hsa-mir-1245b, hsa-mir-1246, hsa-mir-1247, hsa-mir-1249, hsa-mir-1256, hsa-mir-1258, hsa-mir-125a, hsa-mir-126, hsa-mir-1260a, hsa-mir-1266, hsa-mir-127, hsa-mir-1271, hsa-mir-1273c, hsa-mir-1275, hsa-mir-1286, hsa-mir-1287, hsa-mir-1290, hsa-mir-1293, hsa-mir-1296, hsa-mir-1297, hsa-mir-1299, hsa-mir-1301, hsa-mir-1303, hsa-mir-1305,
hsa-mir-130a, hsa-mir-130b, hsa-mir-132, hsa-mir-1322, hsa-mir-1323, hsa-mir-134, hsa-mir-135b, hsa-mir-136, hsa-mir-137, hsa-mir-139, hsa-mir-140, hsa-mir-141, hsa-mir-142, hsa-mir-143, hsa-mir-144, hsa-mir-145, hsa-mir-1469, hsa-mir-146a, hsa-mir-146b, hsa-mir-1471, hsa-mir-147a, hsa-mir-147b, hsa-mir-148a, hsa-mir-148b, hsa-mir-149,
hsa-mir-150, hsa-mir-151a, hsa-mir-151b, hsa-mir-152, hsa-mir-154, hsa-mir-155, hsa-mir-15a, hsa-mir-15b, hsa-mir-17, hsa-mir-181c, hsa-mir-181d, hsa-mir-182, hsa-mir-1827, hsa-mir-183, hsa-mir-184, hsa-mir-185, hsa-mir-186, hsa-mir-187, hsa-mir-188, hsa-mir-18a, hsa-mir-18b, hsa-mir-1909, hsa-mir-190a, hsa-mir-190b, hsa-mir-191,
hsa-mir-1915, hsa-mir-192, hsa-mir-193a, hsa-mir-193b, hsa-mir-195, hsa-mir-196b, hsa-mir-197, hsa-mir-198, hsa-mir-199b, hsa-mir-19a, hsa-mir-200a, hsa-mir-200b, hsa-mir-200c, hsa-mir-202, hsa-mir-204, hsa-mir-205, hsa-mir-206, hsa-mir-208a, hsa-mir-208b, hsa-mir-20a, hsa-mir-20b, hsa-mir-210, hsa-mir-211, hsa-mir-2110, hsa-mir-212,
hsa-mir-215, hsa-mir-216a, hsa-mir-216b, hsa-mir-217, hsa-mir-22, hsa-mir-221, hsa-mir-222, hsa-mir-223, hsa-mir-224, hsa-mir-2355, hsa-mir-23a, hsa-mir-23b, hsa-mir-25, hsa-mir-26b, hsa-mir-27a, hsa-mir-27b, hsa-mir-28, hsa-mir-2861, hsa-mir-296, hsa-mir-297, hsa-mir-298, hsa-mir-299, hsa-mir-29a, hsa-mir-29c, hsa-mir-300,
hsa-mir-301a, hsa-mir-301b, hsa-mir-302a, hsa-mir-302b, hsa-mir-302c, hsa-mir-302d, hsa-mir-302e, hsa-mir-302f, hsa-mir-30a, hsa-mir-30b, hsa-mir-30d, hsa-mir-30e, hsa-mir-31, hsa-mir-3148, hsa-mir-3151, hsa-mir-3163, hsa-mir-3186, hsa-mir-3196, hsa-mir-32, hsa-mir-320a, hsa-mir-320e, hsa-mir-323a, hsa-mir-323b, hsa-mir-324, hsa-mir-325,
hsa-mir-326, hsa-mir-328, hsa-mir-330, hsa-mir-331, hsa-mir-335, hsa-mir-337, hsa-mir-338, hsa-mir-339, hsa-mir-33a, hsa-mir-33b, hsa-mir-340, hsa-mir-342, hsa-mir-345, hsa-mir-346, hsa-mir-34a, hsa-mir-34b, hsa-mir-34c, hsa-mir-361, hsa-mir-362, hsa-mir-363, hsa-mir-365a, hsa-mir-365b, hsa-mir-367, hsa-mir-369, hsa-mir-370,
hsa-mir-371a, hsa-mir-372, hsa-mir-373, hsa-mir-374a, hsa-mir-374b, hsa-mir-376b, hsa-mir-376c, hsa-mir-377, hsa-mir-378a, hsa-mir-378b, hsa-mir-378c, hsa-mir-378e, hsa-mir-378f, hsa-mir-378g, hsa-mir-378h, hsa-mir-378i, hsa-mir-379, hsa-mir-381, hsa-mir-382, hsa-mir-383, hsa-mir-384, hsa-mir-3940, hsa-mir-409, hsa-mir-410, hsa-mir-411,
hsa-mir-421, hsa-mir-422a, hsa-mir-423, hsa-mir-424, hsa-mir-425, hsa-mir-4257, hsa-mir-429, hsa-mir-4306, hsa-mir-431, hsa-mir-432, hsa-mir-433, hsa-mir-448, hsa-mir-449a, hsa-mir-449b, hsa-mir-449c, hsa-mir-450b, hsa-mir-451a, hsa-mir-451b, hsa-mir-452, hsa-mir-454, hsa-mir-455, hsa-mir-483, hsa-mir-484, hsa-mir-485, hsa-mir-487a,
hsa-mir-487b, hsa-mir-488, hsa-mir-489, hsa-mir-490, hsa-mir-491, hsa-mir-492, hsa-mir-493, hsa-mir-494, hsa-mir-495, hsa-mir-497, hsa-mir-498, hsa-mir-499a, hsa-mir-499b, hsa-mir-500a, hsa-mir-500b, hsa-mir-501, hsa-mir-502, hsa-mir-503, hsa-mir-504, hsa-mir-505, hsa-mir-506, hsa-mir-507, hsa-mir-508, hsa-mir-510, hsa-mir-511,
hsa-mir-513b, hsa-mir-513c, hsa-mir-517a, hsa-mir-517c, hsa-mir-518b, hsa-mir-518c, hsa-mir-518e, hsa-mir-518f, hsa-mir-519b, hsa-mir-519c, hsa-mir-519d, hsa-mir-519e, hsa-mir-520a, hsa-mir-520b, hsa-mir-520c, hsa-mir-520d, hsa-mir-520e, hsa-mir-520f, hsa-mir-520g, hsa-mir-520h, hsa-mir-522, hsa-mir-523, hsa-mir-524, hsa-mir-525, hsa-mir-526b,
hsa-mir-527, hsa-mir-532, hsa-mir-539, hsa-mir-542, hsa-mir-544a, hsa-mir-544b, hsa-mir-545, hsa-mir-548b, hsa-mir-548c, hsa-mir-551a, hsa-mir-552, hsa-mir-557, hsa-mir-561, hsa-mir-564, hsa-mir-567, hsa-mir-569, hsa-mir-570, hsa-mir-571, hsa-mir-572, hsa-mir-574, hsa-mir-575, hsa-mir-577, hsa-mir-582, hsa-mir-583, hsa-mir-584,
hsa-mir-589, hsa-mir-590, hsa-mir-591, hsa-mir-592, hsa-mir-593, hsa-mir-595, hsa-mir-596, hsa-mir-598, hsa-mir-599, hsa-mir-600, hsa-mir-601, hsa-mir-602, hsa-mir-603, hsa-mir-605, hsa-mir-608, hsa-mir-610, hsa-mir-611, hsa-mir-612, hsa-mir-614, hsa-mir-615, hsa-mir-616, hsa-mir-617, hsa-mir-619, hsa-mir-621, hsa-mir-622,
hsa-mir-624, hsa-mir-625, hsa-mir-627, hsa-mir-628, hsa-mir-629, hsa-mir-630, hsa-mir-632, hsa-mir-633, hsa-mir-635, hsa-mir-636, hsa-mir-637, hsa-mir-638, hsa-mir-640, hsa-mir-641, hsa-mir-642a, hsa-mir-642b, hsa-mir-646, hsa-mir-647, hsa-mir-648, hsa-mir-650, hsa-mir-652, hsa-mir-654, hsa-mir-655, hsa-mir-657, hsa-mir-658,
hsa-mir-659, hsa-mir-660, hsa-mir-661, hsa-mir-662, hsa-mir-663a, hsa-mir-663b, hsa-mir-668, hsa-mir-671, hsa-mir-675, hsa-mir-708, hsa-mir-711, hsa-mir-718, hsa-mir-744, hsa-mir-758, hsa-mir-760, hsa-mir-765, hsa-mir-766, hsa-mir-767, hsa-mir-769, hsa-mir-873, hsa-mir-874, hsa-mir-885, hsa-mir-922, hsa-mir-92b, hsa-mir-93,
hsa-mir-933, hsa-mir-935, hsa-mir-938, hsa-mir-942, hsa-mir-944, hsa-mir-95, hsa-mir-96, hsa-mir-98, hsa-mir-99a, hsa-mir-99b
